regulation of focal adhesion assembly
Canis lupus familiaris, Gene Ontology annotations

Any process that modulates the frequency, rate or extent of focal adhesion formation, the establishment and maturation of focal adhesions.

Identifier: GO:0051893
Parent terms: is a regulation of cell-matrix adhesion; is a regulation of cell-substrate junction assembly
Regulates: regulates focal adhesion assembly
Child terms with annotated genes: positive regulation of focal adhesion assembly (8); negative regulation of focal adhesion assembly (11)
Aspect: biological process
Evidence codes: IBA biological aspect of ancestor; IEA electronic annotation

Genes annotated directly (2):
- LIMCH1 (LIM and calponin homology domains 1): involved in, IBA; IEA
- MACF1 (microtubule actin crosslinking factor 1): involved in, IBA; IEA

Genes annotated directly: involved in, IEA (10):
CORO1C, DUSP3, CAMSAP3, GREM1, DAPK3, RHOD, VCL, OSBPL3, GPM6B, LDB1

Further genes annotated to more specific terms (18):
- ABL1 (ABL proto-oncogene 1, non-receptor tyrosine kinase)
- CAPN2 (calpain 2)
- COL16A1 (collagen type XVI alpha 1 chain)
- CUL5 (cullin 5)
- DLC1 (DLC1 Rho GTPase activating protein)
- DMTN (dematin actin binding protein)
- FAM107A (family with sequence similarity 107 member A)
- FERMT2 (FERM domain containing kindlin 2)
- ITGB1BP1 (integrin subunit beta 1 binding protein 1)
- MYOC (myocilin)
- PHLDB2 (pleckstrin homology like domain family B member 2)
- PTEN (phosphatase and tensin homolog)
- PTPRJ (protein tyrosine phosphatase receptor type J)
- RCC2 (regulator of chromosome condensation 2)
- RNF7 (ring finger protein 7)
- THY1 (Thy-1 cell surface antigen)
- TSC1 (TSC complex subunit 1)
- VEGFA (vascular endothelial growth factor A)
